Organism: Mus musculus
Source: miEAA, miRWalk GO mature

microRNAs (2):
- mmu-mir-100
- mmu-miR-15a-5p

microRNA set: GO0031998 regulation of fatty acid beta oxidation
